Choriocarcinoma
Homo sapiens, Enrichr library Rare Diseases AutoRIF Gene Lists

Set type: genes associated with a disease
Resource: https://amp.pharm.mssm.edu/geneshot/

Genes (108):
ABCG2 ABO AFP AHR ALPP ANG ARNT BAD BAX CA2 CASP3 CASP8 CCNB1 CD34 CD4 CDX2 CEACAM5 CHM CKAP4 CPM CRH CSF3R CYP11A1 CYP19A1 CYP1A1
DHFR DLX3 EBP EGF EGFR ERBB2 ETS2 FAS FASLG FGF2 FOS GAL GAN GATA3 GCM1 GPI HIF1A HLA-A HLA-B HLA-C HLA-E HLA-G HMOX1 HP HSD17B2
HTT IGF2 IL10 IL6 JAK2 KIT KY LAT LGALS1 LIF LIFR MAL MCAM MDM2 MKI67 MMP2 MMP9 MOK MTOR MYC NANOG NODAL NR5A1 OSM PCNA
PGC PGF PIP POLE POMC POU5F1 PRL PTEN REN RHO SALL4 SLC2A1 SLC6A4 SMAD2 SMAD3 SOX2 SP1 SRC STAR STAT1 STAT3 TCF3 TEF TFAP2A TFAP2C
TGFB1 TNF TP53 TTPA TYR VDR VEGFA VIP
